Structure: future midbrain neural fold
Species: Mus musculus
Database: Alliance of Genome Resources curated wild-type expression
Identifier: EMAPA:16142
Parent terms: is a future brain neural fold; part of future midbrain
Child terms with annotated genes: future midbrain neural crest (13)
Aspect: anatomical structure

Genes expressed here (18):
- Tsc22d1 (TSC22 domain family, member 1): (TS13, RNA in situ) PMID:10473130
- Ascl1 (achaete-scute family bHLH transcription factor 1): (TS12, RNA in situ) PMID:8217843
- Frat1 (frequently rearranged in advanced T cell lymphomas): (TS12, knock-in reporter) PMID:10534617
- Pecam1 (platelet/endothelial cell adhesion molecule 1): (TS12, RNA in situ) PMID:7956830
- Sall1 (spalt like transcription factor 1): (TS12, RNA in situ) PMID:14613977
- Notch1 (notch 1): (TS12, immunohistochemistry) PMID:17685488
- Mab21l2 (mab-21-like 2): (TS13, RNA in situ) PMID:10495284
- Tcf12 (transcription factor 12): (TS12, RNA in situ) PMID:15018808
- Bmp4 (bone morphogenetic protein 4): (TS13, RNA in situ) PMID:9056639
- Fgfr1 (fibroblast growth factor receptor 1): (TS12, RNA in situ) PMID:1321062
- Irx3 (Iroquois related homeobox 3): (TS12, RNA in situ) PMID:9427753
- Sox1 (SRY (sex determining region Y)-box 1): (TS12, immunohistochemistry) PMID:9550729
- Gpr161 (G protein-coupled receptor 161): (TS12, RNA in situ) PMID:18250320
- Dlx5 (distal-less homeobox 5): (TS12, RNA in situ) PMID:10433912
- Sfn (stratifin): (TS12, RNA in situ) PMID:14613977
- Hsd17b12 (hydroxysteroid (17-beta) dehydrogenase 12): (TS13, knock-in reporter) PMID:20130115
- Adh7 (alcohol dehydrogenase 7 (class IV), mu or sigma polypeptide): (TS12, RNA in situ) PMID:8621625
- Wnt1 (WNT family member 1): (TS13, RNA in situ) PMID:12736208

Further genes annotated to more specific terms (12):
Arid5b, Cdh6, Crabp1, Ets1, Flrt2, Flrt3, Foxd3, Itga4, Msx1, Msx2, Sox10, Sox9
